# embryonic skeletal system development

Organism: Sus scrofa
Source: Gene Ontology annotations
Aspect: biological process
Evidence codes: IBA biological aspect of ancestor; IEA electronic annotation

The process, occurring during the embryonic phase, whose specific outcome is the progression of the skeleton over time, from its formation to the mature structure.

Genes annotated directly: involved in, IEA (10):
WNT5A, WNT11, SULF1, RBP4, DEAF1, EDNRA, HAND2, COL1A1, SULF2, HOXA2

Genes annotated directly: involved in, IBA (7):
DLX1 DLX5 DLX2 DLX3 UCMA DLX4 DLX6

Further genes annotated to more specific terms (29):
ALX1, CTNNB1, DSCAML1, DYNC2I1, EIF4A3, FGFR2, HOXA1, HOXA11, HOXA3, HOXA4, HOXA9, HOXB3, HOXB4, HOXB9, HOXC11, HOXC4, HOXC9, HOXD11, HOXD3, HOXD4, HOXD9, IRX5, LHX1, MTHFD1L, NIPBL,
OSR1, PDGFRA, SOX11, TWIST1

Identifier: GO:0048706
Synonyms: embryonic skeletal development
Parent terms: is a skeletal system development; part of chordate embryonic development
Child terms with annotated genes: embryonic skeletal system morphogenesis (29); embryonic skeletal joint development (5)
